Pachycondyla commutata: curated Gene Ontology annotations
Source: UniProt-GOA
Evidence codes: EXP inferred from experiment

extracellular region (cellular component, GO:0005576)
- P0DV15 (M-poneritoxin-Nc1a): located in, EXP PMID:34302796
- P0DV16 (M-poneritoxin-Nc2a): located in, EXP PMID:34302796
- P0DV18 (M-poneritoxin-Nc3b): located in, EXP PMID:34302796
- P0DV17 (M-poneritoxin-Nc3a): located in, EXP PMID:34302796
